Organism: Homo sapiens
Source: Enrichr library ARCHS4 TFs Coexp
Set type: genes whose expression correlates most with the named gene across public RNA-seq samples
Resource: http://amp.pharm.mssm.edu/archs4

Genes (299):
TSHZ1, CTDNEP1, TMX2-CTNND1, RAB5C, SETD1A, RTEL1, KIAA2013, NME2, PA2G4P3, AC145212.1, TGFBR3L, ZNF768, HOXB7, SRSF9, SETP8, RP11-159D12.5, RNF187, ZNF503, ZBTB45P1, ATP6V0C, HTR1F, KHSRP, POM121, TCEA3, HOXA3,
RP11-166J22.1, AKT1S1, PGAM2, BRD4, RP6-24A23.6, FBXL22, DUS1L, PRAC2, SGCA, NENF, NPAS1, OR2AK2, HOXD8, TBX1, SP2, GOLGA8M, CTU1, RALA, HMX1, AC009065.1, FHL1, HELZ, HOXB8, SCAMP1, BMS1P3,
HOXD13, SAFB, HOXA6, POM121C, DEFB109A, CHCHD2, HDLBP, SIX1, HOXA10, RP11-1137G4.4, MAZ, MTND4P32, CHCHD2P11, MT-ND1, GTPBP6, FAM43B, HOXC9, MBD3, AC093724.2, PI4KB, S100A1, LBX1, CLPTM1, SSPN, GSK3A,
UBQLN4, COPS7B, NPM1P27, ANKRD18DP, PHF23, AC027682.1, SYPL2, ALG1L10P, CDK16, PATL1, HOXB6, TP53I11, TECPR2, RPL17P3, RNF128, FOXRED2, RTL8A, YBX3, CRTAP, NCK2, MTA1, GLUD1P6, RP11-84A14.6, LMOD1, RP11-632C17__A.1,
ATF4, HMGN1P38, CAPN3, MAML1, SELENON, ZNF628, BP-21264C1.1, TOMM22, IDSP1, KPNA6, MAFG, COX6A2, PLAGL2, BCORL1, PLPP7, HOXD11, AP3S2, UBE2M, FOXC1, JMJD8, CTD-2104P17.1, HOXA7, RNF167, RP11-903H12.5, HDAC1,
SF3A3P2, CHCHD10, TULP3, SLC39A7, GYS1, LRFN1, CMC4, TEX261, SASS6, RIPOR1, CNOT11, PTTG3P, RP11-161H23.8, WIPI2, HOXC10, VDAC1P4, MRPL37, TAFA3, HOXA5, DLX4, TAF12, TICRR, LL22NC03-80A10.6, ENTR1, RPL23AP42,
CSNK1E, PIP5K1A, ICMT, FOXK2, CARM1, YTHDF3, ZNF602P, UBFD1, RPL36A-HNRNPH2, CEBPZOS, RP11-382B18.5, CTD-2547E10.6, ALDH1A2, HOXD10, HOXB3, HOXB5, ZDHHC7, CENPP, AVEN, SRCAP, RAB7A, SF3A3P1, HNRNPL, EDA2R, ST13,
BTF3, SAPCD2, NNMT, HOXB9, RP11-1046B16.1, AC004381.8, RNF26, RP11-665C16.9, AC114755.7, KDELR1, WIZ, MESP2, SMG5, ZFPM1, MT-ND2, CAV3, ASB9P1, CDC42EP1, LRRC70, RP11-141C7.2, RP11-39C10.1, CDC34, SLC41A1, RP11-84O12.2, HOXD9,
MRFAP1, ZNF703, DDA1, HOXC5, PINK1, TRIAP1, ZNF865, HOXC8, KLHL38, SLC39A1, CLNS1AP1, KCNJ12, ACTRT3, EMD, HSPA5, CRTC2, RP11-403I13.4, GPATCH8, RPS4X, PIGU, ARHGAP42P5, NR2F1, PDPR, TRIOBP, CNIH1,
RAB8A, ALKBH5, EMC1, CLPP, BMI1, HOXA11, ATG4D, AK1, STAC3, RPS8, HMGB1P19, SKOR1, AC015688.3, POLDIP2, NFIC, AC093642.5, PPAN, CDKN2A, GFER, HASPIN, RBBP6, RNASE4, SDE2, GATAD2B, SZRD1,
CUX1, HOXC4, FGFRL1, RNF40, RP5-836E8.1, HOXA9, HOXC11, PCBP2, DEFB109D, LMNB2, EEF1A1P6, FAM86JP, RAD23A, STK35, THOC5, CCNK, HOXB2, PRDM4, KIZ, SYNM, CSPG4P13, IKBIP, C9orf40, CNOT3, DIPK1B,
TLK2, ADO, RUMY3, GADD45A, ABHD17AP6, BTRC, BRPF3, MIEF1, RCC1, HOXD3, RP11-123K3.4, GIPC3, HOXC6, IFNWP19, UBE2SP1, CR848007.2, SVIL2P, PTCHD3P1, HNRNPA3P5, ISL2, POLR2A, AC097374.2, MDC1, OR2C3

Set: HOXA4 human tf ARCHS4 coexpression
